microRNA set: GO0070062 extracellular vesicular exosome
Species: Mus musculus
Database: miEAA, miRWalk GO mature

microRNAs (5):
- mmu-miR-122-5p
- mmu-miR-15a-5p
- mmu-miR-34b-5p
- mmu-miR-425-5p
- mmu-miR-541-5p
